# glycine-tRNA ligase activity

Organism: Sus scrofa
Source: Gene Ontology annotations
Aspect: molecular function
Evidence codes: IBA biological aspect of ancestor; IEA electronic annotation

Catalysis of the reaction: ATP + glycine + tRNA(Gly) = AMP + diphosphate + glycyl-tRNA(Gly).

Genes annotated directly (1):
- GARS1 (glycyl-tRNA synthetase 1): enables, IEA; IBA

Identifier: GO:0004820
Synonyms: glycyl-tRNA synthetase activity
Parent terms: is a aminoacyl-tRNA ligase activity
